Casein kinase I delta (CSNK1D)
Therapeutic Target Database, preclinical target

Gene: CSNK1D
Synonyms: Tau-protein kinase CSNK1D; HCKID; Casein kinase I isoform delta; CKId; CKI-delta
Class: Kinase
EC number: EC 2.7.11.1
Function: It can phosphorylate a large number of proteins. Casein kinases are operationally defined by their preferential utilization of acidic proteins such as caseins as substrates. Phosphorylates connexin-43/GJA1, MAP1A, SNAPIN, MAPT/TAU, TOP2A, DCK, HIF1A, EIF6, p53/TP53, DVL2, DVL3, ESR1, AIB1/NCOA3, DNMT1, PKD2, YAP1, PER1 and PER2. Central component of the circadian clock. In balance with PP1, determines the circadian period length through the regulation of the speed and rhythmicity of PER1 and PER2 phosphorylation. Controls PER1 and PER2 nuclear transport and degradation. YAP1 phosphorylation promotes its SCF(beta-TRCP) E3 ubiquitin ligase-mediated ubiquitination and subsequent degradation. DNMT1 phosphorylation reduces its DNA-binding activity. Phosphorylation of ESR1 and AIB1/NCOA3 stimulates their activity and coactivation. Phosphorylation of DVL2 and DVL3 regulates WNT3A signaling pathway that controls neurite outgrowth. EIF6 phosphorylation promotes its nuclear export. Triggers down-regulation of dopamine receptors in the forebrain. Activates DCK in vitro by phosphorylation. TOP2A phosphorylation favors DNA cleavable complex formation. May regulate the formation of the mitotic spindle apparatus in extravillous trophoblast. Modulates connexin-43/GJA1 gap junction assembly by phosphorylation. Probably involved in lymphocyte physiology. Regulates fast synaptic transmission mediated by glutamate. Essential serine/threonine-protein kinase that regulates diverse cellular growth and survival processes including Wnt signaling, DNA repair and circadian rhythms.

Drugs by highest clinical status
Preclinical: D-4476 (inhibitor); PF-4800567 (inhibitor); PF-670462; IC261 (inhibitor)
Investigative: PMID24900428C14 (inhibitor)
